Organism: Homo sapiens
Source: Human Phenotype Ontology gene annotations

Genes with this phenotype in their diseases (1):
- HBB (hemoglobin subunit beta): Sickle cell anemia (ORPHA:232, occasional)

Phenotype: Finger dactylitis
Fingers appear swollen and plump owing to inflammation of the complete finger.
Identifier: HP:0031090
Synonyms: Sausage fingers
Parent terms: is a Abnormal finger morphology
